Vespula germanica: curated Gene Ontology annotations
Source: UniProt-GOA
Evidence codes: IDA direct assay; ISS sequence or structural similarity

IgE binding (molecular function, GO:0019863)
- Q05FZ1 (Inactive hyaluronidase Ves g 2b): enables, ISS
- Q05FZ2 (Hyaluronidase Ves g 2a): enables, ISS

hyalurononglucosaminidase activity (molecular function, GO:0004415)
- Q05FZ2: enables, IDA PMID:17443842

extracellular region (cellular component, GO:0005576)
- Q05FZ1: located in, IDA PMID:17443842
- Q05FZ2: located in, IDA PMID:17443842

venom-mediated disruption of extracellular matrix in another organism (biological process, GO:0044523)
- Q05FZ2: involved in, IDA PMID:17443842
